Organism: Homo sapiens
Source: Enrichr library Rummagene signatures
Set type: gene sets mined from supplementary tables of open-access papers
Resource: https://rummagene.com/

Labelled up (33):
- ATM (ATM serine/threonine kinase)
- ATR (ATR checkpoint kinase)
- CAMK2A (calcium/calmodulin dependent protein kinase II alpha)
- CDK1 (cyclin dependent kinase 1)
- CDK2 (cyclin dependent kinase 2)
- CDK5 (cyclin dependent kinase 5)
- CLK1 (CDC like kinase 1)
- DAPK1 (death associated protein kinase 1)
- GRK2 (G protein-coupled receptor kinase 2)
- GRK4 (G protein-coupled receptor kinase 4)
- HIPK2 (homeodomain interacting protein kinase 2)
- MAP2K1 (mitogen-activated protein kinase kinase 1)
- MAP2K6 (mitogen-activated protein kinase kinase 6)
- MAPK1 (mitogen-activated protein kinase 1)
- MAPK13 (mitogen-activated protein kinase 13)
- MAPK3 (mitogen-activated protein kinase 3)
- MAPK9 (mitogen-activated protein kinase 9)
- NEK2 (NIMA related kinase 2)
- PAK1 (p21 (RAC1) activated kinase 1)
- PAK2 (p21 (RAC1) activated kinase 2)
- PAK3 (p21 (RAC1) activated kinase 3)
- PKD1 (polycystin 1, transient receptor potential channel interacting)
- PRKAA1 (protein kinase AMP-activated catalytic subunit alpha 1)
- PRKAA2 (protein kinase AMP-activated catalytic subunit alpha 2)
- PRKCA (protein kinase C alpha)
- PRKCB (protein kinase C beta)
- PRKCG (protein kinase C gamma)
- PRKDC (protein kinase, DNA-activated, catalytic subunit)
- RPS6KA1 (ribosomal protein S6 kinase A1)
- SGK1 (serum/glucocorticoid regulated kinase 1)
- TLK1 (tousled like kinase 1)
- TLK2 (tousled like kinase 2)
- TTK (TTK protein kinase)

Gene list: PMC10081281-media-3.xlsx-E420K Up-Id
Study: PMC10081281
